GO term: telomeric D-loop disassembly
Species: Danio rerio
Database: Gene Ontology annotations
Description: A telomere loop disassembly process that results in the disassembly of telomeric D-loops. A telomeric D-loop is a three-stranded DNA displacement loop that forms at the site where the telomeric 3' single-stranded DNA overhang (formed of the repeat sequence TTAGGG in mammals) is tucked back inside the double-stranded component of telomeric DNA molecule, thus forming a t-loop or telomeric-loop and protecting the chromosome terminus.
Identifier: GO:0061820
Parent terms: is a telomeric loop disassembly
Aspect: biological process
Evidence codes: IBA biological aspect of ancestor

Genes annotated directly (1):
- terf2 (telomeric repeat binding factor 2): involved in, IBA
